Organism: Mus musculus
Source: Rat Genome Database disease ontology annotations
Evidence codes: EXP inferred from experiment; IAGP association of genotype and phenotype; IDA direct assay; IMP mutant phenotype; ISO sequence orthology

Genes annotated directly (102):
- Acaca (acetyl-Coenzyme A carboxylase alpha): treatment, ISO PMID:26394137
- Acacb (acetyl-Coenzyme A carboxylase beta): treatment, ISO PMID:26394137
- Acot1 (acyl-CoA thioesterase 1): treatment, ISO PMID:23994635
- Acp1 (acid phosphatase 1, soluble): ISO PMID:12409270
- Ada (adenosine deaminase): treatment, ISO PMID:30280312
- Adipoq (adiponectin, C1Q and collagen domain containing): ISO PMID:21595566
- Adrb2 (adrenergic receptor, beta 2): ISO from GAD PMID:15118671
- Ahr (aryl-hydrocarbon receptor): treatment, ISO PMID:23644946
- Ahsg (alpha-2-HS-glycoprotein): ISO PMID:19228823
- Akt1 (Akt serine/threonine kinase 1): ISO from CTD PMID:32045588
- Alms1 (ALMS1, centrosome and basal body associated): ISO from ClinVar PMID:17594715
- Angptl3 (angiopoietin-like 3): IMP PMID:12672813
- Angptl4 (angiopoietin-like 4): ISO from CTD PMID:28842503
- Apoa1 (apolipoprotein A-I): treatment, ISO PMID:23644946
- Apoa2 (apolipoprotein A-II): ISO PMID:9489233
- Apoa4 (apolipoprotein A-IV): ISO PMID:2167514
- Apoa5 (apolipoprotein A-V): ISO PMID:12818421; ISO PMID:16238453; ISO from ClinVar PMID:18324930; 2 more
- Apob (apolipoprotein B): ISO from CTD PMID:20657596; ISO from ClinVar PMID:25741868; ISO PMID:8121310
- Apoc1 (apolipoprotein C-I): ISO PMID:3757210
- Apoc2 (apolipoprotein C2): ISO PMID:3944267 | susceptibility, ISO PMID:7590197
- Apoc3 (apolipoprotein C-III): ISO PMID:7705829 | susceptibility, ISO PMID:15715433
- Apoe (apolipoprotein E): ISO from GAD PMID:15118671; ISO PMID:28808185 | susceptibility, ISO PMID:15713714
- Bche (butyrylcholinesterase): ISO from CTD PMID:23000450; ISO PMID:8149699
- Cela2a (chymotrypsin-like elastase family, member 2A): ISO from ClinVar PMID:25741868
- Cep290 (centrosomal protein 290): ISO from ClinVar PMID:25741868
- Cftr (CF transmembrane conductance regulator): ISO PMID:17981921
- Crp (C-reactive protein, pentraxin-related): ISO from CTD PMID:11893366
- Cyp1a1 (cytochrome P450, family 1, subfamily a, polypeptide 1): treatment, ISO PMID:23644946
- Dgat1 (diacylglycerol O-acyltransferase 1): treatment, IMP PMID:18183944
- Dgat2 (diacylglycerol O-acyltransferase 2): treatment, ISO PMID:26394137
- F7 (coagulation factor VII): ISO PMID:19329212
- Fabp2 (fatty acid binding protein 2, intestinal): ISO PMID:10999802; ISO PMID:16919542
- Fasn (fatty acid synthase): treatment, ISO PMID:26394137
- G6pc1 (glucose-6-phosphatase catalytic subunit 1): ISO from ClinVar PMID:10094563
- G6pdx (glucose-6-phosphate dehydrogenase X-linked): treatment, ISO PMID:22947172
- Gckr (glucokinase regulatory protein): ISO from CTD PMID:20657596 | susceptibility, ISO PMID:27599772
- Gfpt1 (glutamine fructose-6-phosphate transaminase 1): ISO PMID:11118009
- Gk (glycerol kinase): ISO from ClinVar PMID:25741868
- Gpam (glycerol-3-phosphate acyltransferase, mitochondrial): treatment, ISO PMID:26394137
- Gpihbp1 (GPI-anchored HDL-binding protein 1): ISO from ClinVar PMID:19304573
- Gpr55 (G protein-coupled receptor 55): ISO from CTD PMID:30148676
- Gpx3 (glutathione peroxidase 3): ISO PMID:31396447
- Hmgcs2 (3-hydroxy-3-methylglutaryl-Coenzyme A synthase 2): ISO from ClinVar PMID:25741868
- Hnf4a (hepatic nuclear factor 4, alpha): ISO PMID:16804065
- Iars2 (isoleucine-tRNA synthetase 2, mitochondrial): ISO from ClinVar PMID:25741868
- Ifna (interferon alpha complex region): EXP from CTD PMID:15304625
- Ifna2 (interferon alpha 2): ISO from CTD PMID:12643008
- Il6st (interleukin 6 signal transducer): ISO PMID:8843746
- Ins2 (insulin II): ISO from CTD PMID:12754275
- Insig1 (insulin induced gene 1): severity, IMP PMID:15096598
- Insig2 (insulin induced gene 2): severity, IMP PMID:15096598
- Lamc1 (laminin, gamma 1): susceptibility, ISO PMID:27599772
- Lcat (lecithin cholesterol acyltransferase): IAGP PMID:14668345
- Ldlr (low density lipoprotein receptor): ISO from ClinVar PMID:25741868; ISO PMID:27378433; ISO PMID:28469073
- Lep (leptin): ISO PMID:22948215
- Lipc (lipase C, hepatic type): ISO PMID:187516
- Lipe (lipase E, hormone sensitive type): ISO PMID:11016888
- Lipi (lipase I): susceptibility, ISO PMID:12719377
- Lmf1 (lipase maturation factor 1): ISO from CTD PMID:17994020; ISO from ClinVar PMID:25741868
- Lpl (lipoprotein lipase): ISO PMID:11016888; ISO PMID:16431216; ISO from CTD PMID:20657596; 1 more | susceptibility, ISO PMID:17848837
- Lrp1b (low density lipoprotein-related protein 1B): treatment, ISO PMID:30905023
- Lta (lymphotoxin A): susceptibility, ISO PMID:7783649
- Met (met proto-oncogene, receptor tyrosine kinase): ISO from CTD PMID:32045588
- Mlxipl (MLX interacting protein-like): susceptibility, ISO PMID:27599772 | treatment, ISO PMID:26394137
- Mlycd (malonyl-CoA decarboxylase): treatment, ISO PMID:26394137
- Mrtfb (myocardin related transcription factor B): ISO from ClinVar PMID:37013900
- Mtor (mechanistic target of rapamycin kinase): ISO PMID:20566415
- Nbas (neuroblastoma amplified sequence): ISO from ClinVar PMID:25741868
- Ndufb6 (NADH:ubiquinone oxidoreductase subunit B6): ISO PMID:20729114
- Nf1 (neurofibromin 1): ISO from ClinVar PMID:17576681
- Nos3 (nitric oxide synthase 3, endothelial cell): ISO PMID:17824809
- Nr4a1 (nuclear receptor subfamily 4, group A, member 1): ISO PMID:24722447
- Ntm (neurotrimin): ISO PMID:25819087
- Pde5a (phosphodiesterase 5A, cGMP-specific): ISO PMID:18787522
- Pklr (pyruvate kinase liver and red blood cell): treatment, ISO PMID:26394137
- Plin1 (perilipin 1): ISO from ClinVar PMID:25741868
- Plin2 (perilipin 2): IDA PMID:17484887
- Pltp (phospholipid transfer protein): ISO from CTD PMID:12754275
- Pon1 (paraoxonase 1): treatment, ISO PMID:23644946
- Ppara (peroxisome proliferator activated receptor alpha): ISO from CTD PMID:15309680
- Pparg (peroxisome proliferator activated receptor gamma): ISO from ClinVar PMID:21479595
- Ppargc1a (peroxisome proliferative activated receptor, gamma, coactivator 1 alpha): treatment, ISO PMID:26394137
- Ppargc1b (peroxisome proliferative activated receptor, gamma, coactivator 1 beta): treatment, ISO PMID:26394137
- Prmt7 (protein arginine N-methyltransferase 7): ISO from ClinVar
- Rbp4 (retinol binding protein 4, plasma): ISO PMID:29747616
- Rps12 (ribosomal protein S12): ISO PMID:25294893
- Ryr1 (ryanodine receptor 1, skeletal muscle): ISO from ClinVar PMID:28492532
- Scd1 (stearoyl-Coenzyme A desaturase 1): treatment, ISO PMID:26394137
- Serpinf2 (serine (or cysteine) peptidase inhibitor, clade F, member 2): ISO PMID:9207984
- Socs1 (suppressor of cytokine signaling 1): IMP PMID:15240880
- Socs3 (suppressor of cytokine signaling 3): IMP PMID:15240880
- Sod2 (superoxide dismutase 2, mitochondrial): ISO PMID:31396447
- Sod3 (superoxide dismutase 3, extracellular): ISO PMID:31396447
- Srebf1 (sterol regulatory element binding transcription factor 1): treatment, ISO PMID:26394137
- Tlr2 (toll-like receptor 2): ISO PMID:26497845
- Tlr4 (toll-like receptor 4): ISO PMID:26497845
- Trib1 (tribbles pseudokinase 1): susceptibility, ISO PMID:27599772
- Trpm1 (transient receptor potential cation channel, subfamily M, member 1): ISO PMID:21439949
- Txnip (thioredoxin interacting protein): susceptibility, ISO PMID:17381501
- Unc13d (unc-13 homolog D): ISO from ClinVar PMID:14622600
- Vldlr (very low density lipoprotein receptor): ISO PMID:9507207
- Xbp1 (X-box binding protein 1): treatment, ISO PMID:26394137

Shown not to apply (2):
- Apoa1 : no association, ISO PMID:7910586
- Lta : no association, ISO PMID:9245742

Further genes annotated to more specific terms (2):
- Creb3l3 (cAMP responsive element binding protein 3-like 3)
- Gpd1 (glycerol-3-phosphate dehydrogenase 1 (soluble))

Disease: Hypertriglyceridemia
A condition of elevated levels of TRIGLYCERIDES in the blood.
Identifier: DOID:9006599
Synonyms: Hypertriglyceridemias
Parent terms: is a familial hyperlipidemia
Child terms with annotated genes: hyperlipoproteinemia type V (1); hyperlipoproteinemia type IV (1); HYPERTRIGLYCERIDEMIA 1 (2); Hypertriglyceridemia, Transient Infantile (1); HYPERTRIGLYCERIDEMIA 2 (1)
